Organism: Danio rerio
Source: ZFIN single-gene phenotypes, by affected structure or process
Aspect: biological process

Genes whose perturbation gives this phenotype (1):
- racgap1 (Rac GTPase activating protein 1): (disrupted) racgap1<ta52a/ta52a> ZDB-PUB-160625-7

Phenotype: mitotic cytokinesis checkpoint signaling
A signaling process that contributes to a mitotic cell cycle checkpoint that detects a defect in cytokinesis and prevents further rounds of nuclear division until cytokinesis is completed.
Identifier: GO:0044878
Synonyms: mitotic cytokinesis checkpoint; signal transduction involved in mitotic cytokinesis checkpoint; signaling pathway involved in mitotic cytokinesis checkpoint; signalling cascade involved in mitotic cytokinesis checkpoint
Parent terms: is a mitotic cell cycle checkpoint signaling; is a negative regulation of G2/M transition of mitotic cell cycle
